Apodemus flavicollis: curated Gene Ontology annotations
Source: UniProt-GOA
Evidence codes: ISS sequence or structural similarity

cytoplasm (cellular component, GO:0005737)
- SRY (Sex-determining region Y protein): located in, ISS

mitochondrial inner membrane (cellular component, GO:0005743)
- MT-CYB (Cytochrome b): located in, ISS

nuclear speck (cellular component, GO:0016607)
- SRY: located in, ISS

nucleus (cellular component, GO:0005634)
- SRY: located in, ISS
